Human papillomavirus 155 E2
Homo sapiens, Enrichr library Virus-Host PPI P-HIPSTer 2020

Set type: human proteins that interact, or are predicted to interact, with a virus or viral protein
Resource: http://phipster.org/

Genes (41):
- ARHGEF11 (Rho guanine nucleotide exchange factor 11)
- ARHGEF4 (Rho guanine nucleotide exchange factor 4)
- ATM (ATM serine/threonine kinase)
- BAG3 (BAG cochaperone 3)
- BRCA1 (BRCA1 DNA repair associated)
- BRD4 (bromodomain containing 4)
- BRDT (bromodomain testis associated)
- CD8A (CD8 subunit alpha)
- CDK2 (cyclin dependent kinase 2)
- CSNK2A1 (casein kinase 2 alpha 1)
- CTNNB1 (catenin beta 1)
- DAAM1 (dishevelled associated activator of morphogenesis 1)
- DIAPH1 (diaphanous related formin 1)
- ELAVL1 (ELAV like RNA binding protein 1)
- ENAH (ENAH actin regulator)
- EVL (Enah/Vasp-like)
- EZR (ezrin)
- FASLG (Fas ligand)
- FMNL1 (formin like 1)
- FN1 (fibronectin 1)
- GRB2 (growth factor receptor bound protein 2)
- GSK3B (glycogen synthase kinase 3 beta)
- HSP90AA1 (heat shock protein 90 alpha family class A member 1)
- LRRK2 (leucine rich repeat kinase 2)
- PDE4D (phosphodiesterase 4D)
- PFAS (phosphoribosylformylglycinamidine synthase)
- SFN (stratifin)
- SRC (SRC proto-oncogene, non-receptor tyrosine kinase)
- SRPK2 (SRSF protein kinase 2)
- STAT1 (signal transducer and activator of transcription 1)
- STAT3 (signal transducer and activator of transcription 3)
- TRIB3 (tribbles pseudokinase 3)
- VCAM1 (vascular cell adhesion molecule 1)
- WASF1 (WASP family member 1)
- YLPM1 (YLP motif containing 1)
- YWHAB (tyrosine 3-monooxygenase/tryptophan 5-monooxygenase activation protein beta)
- YWHAE (tyrosine 3-monooxygenase/tryptophan 5-monooxygenase activation protein epsilon)
- YWHAG (tyrosine 3-monooxygenase/tryptophan 5-monooxygenase activation protein gamma)
- YWHAH (tyrosine 3-monooxygenase/tryptophan 5-monooxygenase activation protein eta)
- YWHAQ (tyrosine 3-monooxygenase/tryptophan 5-monooxygenase activation protein theta)
- YWHAZ (tyrosine 3-monooxygenase/tryptophan 5-monooxygenase activation protein zeta)
